# contractures, pterygia, and spondylocarpotarsal fusion syndrome

Organism: Caenorhabditis elegans
Source: Alliance of Genome Resources disease annotations
Evidence codes: IEA electronic annotation

A syndrome that is characterized by permanently bent fingers, short stature, rocker-bottom or club feet, joints that are bent in a fixed position, union or webbing of the skin between the fingers, and/or webbing of the neck, inside bend of the elbows, back of the knees and armpits.

Associated genes (2):
- acr-3 (Acetylcholine receptor subunit beta-type acr-3): implicated via orthology, IEA based on CHRNG (Hsa)
- lev-11 (Levamisole resistant protein 11;Tropomyosin;Tropomyosin isoforms a/b/d/f;Tropomyosin isoforms c/e): implicated via orthology, IEA based on TPM2 (Hsa)

Further genes annotated to more specific terms (5):
myo-1, myo-2, myo-3, myo-5, unc-54

Identifier: DOID:0080110
Synonyms: Contractures, Pterygia, and Spondylocarpotarsal Fusion Syndromes; Escobar syndrome; EVMPS; familial pterygium syndrome; multiple pterygium syndrome; multiple pterygium syndrome, Escobar type
Parent terms: is a dysostosis; is a syndrome; is a malignant hyperthermia; is a Skin Abnormalities; is a Contracture; is a Multiple Abnormalities
Child terms with annotated genes: contractures, pterygia, and spondylocarpotarsal fusion syndrome 1A (5); contractures, pterygia, and spondylocarpotarsal fusion syndrome 1B (5)
